# dapsone

Organism: Homo sapiens
Source: DSigDB
Evidence: text mining of abstracts

Genes named with it (8):
- HLP (hyperkeratosis lenticularis perstans): PMID 23376044, 21890570, 22695883, 21161196, 19998329, 22765278
- TNF (tumor necrosis factor): PMID 22616594, 20120429, 24310318, 20231491, 24703268, 24703268
- HBG2 (hemoglobin subunit gamma 2): PMID 21426920, 20835521, 22982145, 22190262, 21246536, 20528619
- CYGB (cytoglobin): PMID 23207062, 20580800, 21062307, 23376044, 22695883, 21107456
- HBB (hemoglobin subunit beta): PMID 24215452, 20717981, 21246536, 22370290, 21642830, 23356031
- OPTN (optineurin): PMID 22551309, 22551309, 21436242, 23423570, 21707494, 21707494
- CYP2C8 (cytochrome P450 family 2 subfamily C member 8): PMID 21226440, 25073400, 23466445, 23466445, 23466445, 23207062
- UBL4A (ubiquitin like 4A): PMID 24215452, 21757878, 20480797, 20480797, 20701405, 20701405
